GO term: regulation of translational fidelity
Species: Pseudomonas aeruginosa PAO1
Database: Gene Ontology annotations
Description: Any process that modulates the ability of the translational apparatus to interpret the genetic code.
Identifier: GO:0006450
Synonyms: regulation of translational accuracy
Parent terms: is a regulation of biological quality
Child terms with annotated genes: aminoacyl-tRNA metabolism involved in translational fidelity (12)
Aspect: biological process
Evidence codes: IBA biological aspect of ancestor; IEA electronic annotation

Genes annotated directly (2):
- gatC (aspartyl/glutamyl-tRNA amidotransferase subunit C): involved in, IEA
- PA0022 (threonylcarbamoyl-AMP synthase): involved in, IBA

Further genes annotated to more specific terms (12):
alaS, ileS, leuS, PA1357, PA1841, PA2106, PA2301, PA3580, PA5079, PA5346, proS, valS
